Organism: Sus scrofa
Source: Gene Ontology annotations
Aspect: biological process
Evidence codes: IBA biological aspect of ancestor; IEA electronic annotation; ISS sequence or structural similarity

Genes annotated directly (2):
- SOX9 (SRY-box transcription factor 9): involved in, IEA; ISS
- VIL1 (villin 1): involved in, IEA; ISS

Genes annotated directly: involved in, IEA (17):
- PRICKLE1 (prickle planar cell polarity protein 1)
- AREG (amphiregulin)
- ADAM17 (ADAM metallopeptidase domain 17)
- SOCS5 (suppressor of cytokine signaling 5)
- CTNNB1 (catenin beta 1)
- EFEMP1 (EGF containing fibulin extracellular matrix protein 1)
- PLCG1 (phospholipase C gamma 1)
- KIF16B (kinesin family member 16B)
- PLCE1 (phospholipase C epsilon 1)
- ADRA2C (adrenoceptor alpha 2C)
- ADRA2A (adrenoceptor alpha 2A)
- MAPK3 (mitogen-activated protein kinase 3)
- DGKQ (diacylglycerol kinase theta)
- HDAC6 (histone deacetylase 6)
- NPR2 (natriuretic peptide receptor 2)
- BTC (betacellulin)
- EPGN (epithelial mitogen)

Genes annotated directly: involved in, IBA; IEA (7):
EGF, EREG, GAREM1, HBEGF, IQGAP1, SACK1A, TGFA

Genes annotated directly: involved in, IBA (9):
- ABL1 (ABL proto-oncogene 1, non-receptor tyrosine kinase)
- EGFR
- ERBB3 (erb-b2 receptor tyrosine kinase 3)
- ABL2 (ABL proto-oncogene 2, non-receptor tyrosine kinase)
- BCAR3 (BCAR3 adaptor protein, NSP family member)
- ERBB2 (erb-b2 receptor tyrosine kinase 2)
- ERBB4 (erb-b2 receptor tyrosine kinase 4)
- PTK2B (protein tyrosine kinase 2 beta)
- SRC (SRC proto-oncogene, non-receptor tyrosine kinase)

GO term: epidermal growth factor receptor signaling pathway
The series of molecular signals initiated by binding of a ligand to the tyrosine kinase receptor EGFR (ERBB1) on the surface of a cell. The pathway ends with regulation of a downstream cellular process, e.g. transcription.
Identifier: GO:0007173
Synonyms: EGF receptor signaling pathway; EGF receptor signalling pathway; EGFR signaling pathway; epidermal growth factor receptor signalling pathway; ERBB1 signaling pathway; receptor tyrosine-protein kinase erbB-1 signaling pathway
Parent terms: is a ERBB signaling pathway
Child terms with annotated genes: ERBB2-EGFR signaling pathway (6)
